GO term: actin-myosin filament sliding
Species: Homo sapiens
Database: Gene Ontology annotations
Description: The sliding movement of actin thin filaments and myosin thick filaments past each other.
Identifier: GO:0033275
Parent terms: is a actin-mediated cell contraction
Child terms with annotated genes: muscle filament sliding (15)
Aspect: biological process
Evidence codes: IBA biological aspect of ancestor; IMP mutant phenotype; ISS sequence or structural similarity

Genes annotated directly (2):
- ACTC1 (actin alpha cardiac muscle 1): involved in, IMP PMID:19799913; IBA
- MYL11 (myosin light chain 11): involved in, ISS

Further genes annotated to more specific terms (15):
MYH3, TNNC1, TPM1, TNNI3, MYH6, TNNT2, TTN, MYL6, MYL6B, MYH2, MYH4, TCAP, MYH8, MYL1, MYH7
